Organism: Homo sapiens
Source: Human Reference Atlas ASCT+B tables
Organ: kidney

Gene markers (1):
FOXP3

Protein markers (1):
FOXP3

Cell type: regulatory T cell, kidney
Located in: Interstitium
